Increased Stereotypic Behavior MP:0001409
Mus musculus, Enrichr library MGI Mammalian Phenotype Level 4 2024

Set type: genes associated with a phenotype
Resource: http://www.informatics.jax.org/

Genes (42):
Adgrl3, Akr1c6, Arhgap32, Arhgef11, Arid1b, ARMCX5-GPRASP2, Atp2b1, Bex3, Cacna1c, Ccdc28b, Cntnap2, Crebbp, Drd3, Eif4ebp2, Elfn2, Fmr1, Gabrb3, Gpr88, Grxcr1, Hcn2, Hgs, Htra2, Jakmip1, Kif3b, Lrfn2,
Fez1, Mecp2, Nexmif, Nlgn3, Pak2, Pten, Sh3rf2, Shank2, Shank3, Slc6a3, Slc6a4, Slc9a9, Taok1, Tcf20, Tnc, Tshr, Zswim6
